# 28S ribosomal RNAs (RNA28S)

Organism: Homo sapiens
Source: HGNC gene groups

28S ribosomal RNA is the structural ribosomal RNA (rRNA) for the large component, or large subunit (LSU) of eukaryotic cytoplasmic ribosomes, and thus one of the basic components of all eukaryotic cells. It is the eukaryotic nuclear homologue of the prokaryotic 23S and mitochondrial 16S ribosomal RNAs. References: PMID:3689320, PMID:18025267.

Members (5):
- RNA28S1 (RNA, 28S ribosomal 1)
- RNA28S3 (RNA, 28S ribosomal 3)
- RNA28S5 (RNA, 28S ribosomal 5)
- RNA28S2 (RNA, 28S ribosomal 2)
- RNA28S4 (RNA, 28S ribosomal 4)

Identifier: HGNC group 1385
Parent terms: subgroup of 45S pre-ribosomal RNAs (RNA45S)
